Organism: Homo sapiens
Source: miEAA, NPInter mature

microRNAs (1):
- hsa-miR-106a-3p

microRNA set: RP11-395I6.3
